glucose-6-phosphate 1-epimerase activity
Schizosaccharomyces pombe, Gene Ontology annotations

Catalysis of the reaction: alpha-D-glucose 6-phosphate = beta-D-glucose 6-phosphate.

Identifier: GO:0047938
Synonyms: glucose-6 phosphate 1-epimerase activity
Parent terms: is a racemase and epimerase activity, acting on carbohydrates and derivatives
Aspect: molecular function
Evidence codes: IEA electronic annotation; ISS sequence or structural similarity

Genes annotated directly (1):
- pgi1 (glucose-6-phosphate isomerase): enables, ISS; IEA
